Organism: Danio rerio
Source: Gene Ontology annotations
Aspect: molecular function
Evidence codes: ISS sequence or structural similarity

Genes annotated directly (1):
- slc25a26 (solute carrier family 25 member 26): enables, ISS

GO term: S-adenosyl-L-methionine:S-adenosyl-L-homocysteine antiporter activity
Catalysis of the reaction: S-adenosyl-L-homocysteine(out) + S-adenosyl-L-methionine(in) = S-adenosyl-L-homocysteine(in) + S-adenosyl-L-methionine(out).
Identifier: GO:0180003
Parent terms: is a S-adenosyl-L-methionine transmembrane transporter activity; is a amino acid transmembrane transporter activity; is a purine nucleoside transmembrane transporter activity; is a antiporter activity; is a carboxylic acid transmembrane transporter activity; is a modified amino acid transmembrane transporter activity
